# Senior-Loken syndrome 1

Organism: Homo sapiens
Source: Rat Genome Database disease ontology annotations
Evidence codes: IAGP association of genotype and phenotype

A Senior-Loken syndrome that has material basis in homozygous mutation in the NPHP1 gene on chromosome 2q13.

Genes annotated directly (2):
- CEP290 (centrosomal protein 290): IAGP from ClinVar PMID:16909394
- NPHP1 (nephrocystin 1): IAGP from ClinVar; IAGP from OMIM; IAGP from ClinVar PMID:10620543; 7 more

Identifier: DOID:0061277
Synonyms: SLSN1
Parent terms: is a Senior-Loken syndrome
